# hypertrophic cardiomyopathy 6

Organism: Drosophila melanogaster
Source: Alliance of Genome Resources disease annotations
Evidence codes: IEA electronic annotation

A familial hypertrophic cardiomyopathy that has material basis in heterozygous mutation in the gene encoding the gamma-2 regulatory subunit of AMP-activated protein kinase (PRKAG2).

Associated genes (1):
- SNF4Agamma (SNF4/AMP-activated protein kinase gamma subunit): implicated via orthology, IEA based on PRKAG2 (Hsa)

Identifier: DOID:0110312
Synonyms: CMH6; familial hypertrophic cardiomyopathy 6; PRKAG2-related cardiomyopathy
Parent terms: is a familial hypertrophic cardiomyopathy
